Organism: Homo sapiens
Source: Harmonizome dataset DepMap CRISPR Gene Dependency
Set type: cell line
Association: gene-cell line associations by sensitivity of cell line to gene knockdown
Measurement: relative cell proliferation

Genes (339):
AIDA, CCNI, ARHGAP17, MSL3, MYO1C, RAB40AL, FAM193B, TLNRD1, CEP120, RPS27L, USP16, CDK5, CCM2, HMGXB3, TKTL2, WDR89, RNF7, ARHGAP1, ARIH2, PASK, ATPAF1, ADGRA1, SGO2, ZNF24, TSR3,
CNTNAP2, FAF1, UGT2B7, OR52B2, FANCG, SGTA, SLK, ITGA5, SAMD8, CCDC180, PINX1, DUSP29, OCRL, UBE2F, ELK3, TOMM7, ANKRD1, HYLS1, MCTS1, SPANXN3, FANCC, PLG, NUDCD1, PUM3, ZFAND3,
GNL1, TIAL1, SSX1, LEO1, SLC29A1, RCBTB2, DENND10, ZNF577, NSUN5, KRTAP12-2, DYNC1LI2, RCE1, FSIP2, IPO4, H2BW1, HRAS, ZFAND6, TAF15, FANCE, SEPTIN2, ZNF587, ZNF20, SIN3B, CERS4, CCAR2,
PLIN4, ATP1B1, FANCL, MSN, BAZ1A, CEP170, FANCA, PDZD11, KHDRBS1, OR2L5, AMMECR1, WDR44, ZNF613, APEX2, ADK, PSME3, ATRX, RIOX2, BAG2, IFNA21, KAT14, BTG1, PDS5B, DNAJC21, PKD2L1,
SYT5, KRTAP13-2, CREB1, TERT, OR5AK2, TSLIG2, TXNDC17, PNMA6A, POLE4, GATAD1, ACAP2, GTF2H5, AFAP1L2, UNC45A, GALM, OR9A2, LEFTY1, ZW10, RAB40A, AKR1B10, ENOX2, ZFR, VN1R4, TRMT44, IFNA4,
H2BW2, TUBB2A, DUSP12, QRICH1, THAP12, STON2, KNDC1, UBE2O, ZNF622, RAD51B, TTC33, BRK1, DTWD2, ZMIZ1, DAZAP1, RAF1, MRGPRX1, CCDC74B, CDC50A, GAMT, CCNG1, VCPIP1, MDM4, FANCI, FANCD2,
PUM1, USP38, KRT15, ELOA, VAPA, TECTB, TAGLN2, HSF2, DCUN1D2, DNAJC2, UGT2A3, WBP4, LANCL1, ARHGAP12, FGF21, NCBP3, CLCNKB, DDX31, ARHGAP29, FCHSD2, PARN, KLF12, SENP7, SLX4, OR5B2,
DLG5, DLL3, USP47, PARP1, RPL41, LIN37, GNB1, NCAN, APOC1, GSTA1, OGA, ATMIN, KLHDC4, ZNRD2, RAB35, CRYZ, MNMIP1, ABR, LTN1, PRB2, HSP90AB1, MEMO1, PPM1G, PWWP3A, ERLEC1,
RBM12, RAB40B, CENPF, DNAAF5, LRIT1, CIRSR, ZNF236, KCNT1, RRP1B, PDCD6, MAPRE1, CENPU, ESCO2, TPO, EGR3, HDDC3, PLPP4, BEND4, KRTAP13-1, TCEA3, KDM5A, KRTAP10-11, UBE2T, ATAD3B, PSPN,
KHDC1L, ADRM1, DHDH, SLC17A7, KIF2C, C3orf38, USP1, MAP9, CRYGD, ADAM11, FAAP100, SHOC2, SLC25A28, AKAP11, PCNP, PPM1D, CBY2, SUPT3H, LRRC15, CDK3, OR2T10, USP17L13, HSPA14, OR4A5, NONO,
NHEJ1, ABCA8, GPIHBP1, DSCC1, SERPINI1, CCDC89, POLE3, FKBPL, PPP2R5C, POC1B, MAPK11, VEGFB, DMBT1, CNOT2, PWWP2B, CNOT7, ZNF532, FANCF, TLE1, ZNF771, KRTAP10-1, FIBIN, TMEM278, TMEM200C, GON4L,
ZFAND5, RELL1, BDH2, ZC3H10, SPATA6, LMNA, INTS13, KRTAP5-1, KCNK18, OR13D1, MBP, ZNF264, RFC1, C17orf67, PRSS21, CD2BP2, G6PD, ZNF98, HTRA4, ARMC5, CAND2, KRT23, TP53I11, CDHR1, KCNMB3,
STRN, RAD54L, CYP2C19, MSL1, PHF23, RBMS1, RAB40C, ANKRD22, MEF2A, ARAP3, CHST5, HSD17B7, CENPP, RBFOX2, TCF24, BLTP2, NAV2, COMMD3, SRRM2, ZWILCH, ASB11, PHYH, CUZD1, RECQL5, TSLIG3B,
OR2B6, TMEM204, PPHLN1, UBE2Z, OTUB1, BICDL2, PPP2R5E, EDC4, CUL5, SCRIB, TTC21A, MLF1, E2F3, UGT3A2

Gene list: RPE1SS48
Immortalized Epithelial Cells, Retinal cell line (Cancer Dependency Map)
Link: https://depmap.org/portal/cell_line/ACH-002462
